Organism: Mus musculus
Source: Mouse Genome Informatics, Mammalian Phenotype annotations of single-gene genotypes

Genes whose perturbation gives this phenotype (81):
- 5430431A17Rik (RIKEN cDNA 5430431A17 gene): 5430431A17Rik<em1Doca>/5430431A17Rik<em1Doca> PMID:30177572
- Abl1 (Abl proto-oncogene 1, non-receptor tyrosine kinase): Abl1<tm1Goff>/Abl1<tm1Goff> PMID:20080568; Abl1<tm1Mlg>/Abl1<tm1Mlg> PMID:20080568
- Adam17 (a disintegrin and metallopeptidase domain 17): Adam17<tm1Imx>/Adam17<tm1Imx> PMID:14499647
- Alpk3 (alpha-kinase 3): Alpk3<Gt(OST149512)Lex>/Alpk3<Gt(OST149512)Lex> PMID:21441111; Alpk3<tm1b(EUCOMM)Hmgu>/Alpk3<tm1b(EUCOMM)Hmgu>
- Ap3m2 (adaptor-related protein complex 3, mu 2 subunit): Ap3m2<em2(IMPC)H>/Ap3m2<em2(IMPC)H>
- Arhgef17 (Rho guanine nucleotide exchange factor 17): Arhgef17<em1(IMPC)Bay>/Arhgef17<em1(IMPC)Bay>
- Ascc1 (activating signal cointegrator 1 complex subunit 1): Ascc1<em1(IMPC)Bay>/Ascc1<+>
- Atp1a1 (ATPase, Na+/K+ transporting, alpha 1 polypeptide): Atp1a1<em1(IMPC)Ccpcz>/Atp1a1<+>
- Bin1 (bridging integrator 1): Bin1<tm1Gcp>/Bin1<tm1Gcp> PMID:12773571
- Bysl (bystin-like): Bysl<em1(IMPC)Ccpcz>/Bysl<+>
- Casp8 (caspase 8): Casp8<em1(IMPC)Ccpcz>/Casp8<+>
- Casq2 (calsequestrin 2): Casq2<tm1Kpfe>/Casq2<tm1Kpfe> PMID:16932808
- Cav3 (caveolin 3): Cav3<tm1Ncnp>/Cav3<tm1Ncnp> PMID:19535499
- Cbl (Cbl proto-oncogene): Cbl<tm1b(EUCOMM)Hmgu>/Cbl<+>
- Chd4 (chromodomain helicase DNA binding protein 4): Chd4<em1Flc>/Chd4<em1Flc> PMID:37254794
- Cmya5 (cardiomyopathy associated 5): Cmya5<tm1Cap>/Cmya5<tm1Cap> PMID:34037836
- Cngb3 (cyclic nucleotide gated channel beta 3): Cngb3<em1(IMPC)Ccpcz>/Cngb3<em1(IMPC)Ccpcz>
- Creld2 (cysteine-rich with EGF-like domains 2): Creld2<tm1b(EUCOMM)Hmgu>/Creld2<tm1b(EUCOMM)Hmgu>
- Dhx16 (DEAH-box helicase 16): Dhx16<tm1b(EUCOMM)Wtsi>/Dhx16<+>
- Dis3l (DIS3 like exosome 3'-5' exoribonuclease): Dis3l<em1(IMPC)Ccpcz>/Dis3l<+>
- Dmd (dystrophin, muscular dystrophy): Dmd<mdx>/Y PMID:19535499; Dmd<mdx>/Dmd<mdx> PMID:19535499
- Eftud2 (elongation factor Tu GTP binding domain containing 2): Eftud2<tm1b(KOMP)Wtsi>/Eftud2<+>
- Epas1 (endothelial PAS domain protein 1): Epas1<tm1.1Fsl>/Epas1<tm1.1Fsl> PMID:23640890
- Epo (erythropoietin): Epo<tm1Jae>/Epo<tm1Jae> PMID:10409505
- Epor (erythropoietin receptor): Epor<tm1Jae>/Epor<tm1Jae> PMID:10409505
- Erg (ETS transcription factor): Erg<em1(IMPC)Bay>/Erg<+>
- Fat3 (FAT atypical cadherin 3): Fat3<em1(IMPC)Ccpcz>/Fat3<em1(IMPC)Ccpcz>
- Fbxo36 (F-box protein 36): Fbxo36<tm1b(KOMP)Wtsi>/Fbxo36<tm1b(KOMP)Wtsi>
- Fcrl6 (Fc receptor-like 6): Fcrl6<tm1b(KOMP)Wtsi>/Fcrl6<tm1b(KOMP)Wtsi>
- Fnip1 (folliculin interacting protein 1): Fnip1<em1(IMPC)Ccpcz>/Fnip1<em1(IMPC)Ccpcz>; Fnip1<em1(IMPC)Ccpcz>/Fnip1<+>
- Fzd8 (frizzled class receptor 8): Fzd8<em1(IMPC)Bay>/Fzd8<em1(IMPC)Bay>
- Gyg1 (glycogenin 1): Gyg1<tm1b(KOMP)Wtsi>/Gyg1<+>
- Hdac2 (histone deacetylase 2): Hdac2<Gt(W035F03)Joe>/Hdac2<Gt(W035F03)Joe> PMID:17322895
- Hopx (HOP homeobox): Hopx<tm1Eno>/Hopx<tm1Eno> PMID:12297046
- Igfbp3 (insulin-like growth factor binding protein 3): Igfbp3<tm1b(KOMP)Wtsi>/Igfbp3<tm1b(KOMP)Wtsi>
- Iqcb1 (IQ calmodulin-binding motif containing 1): Iqcb1<em1(IMPC)Bay>/Iqcb1<+>
- Irak4 (interleukin-1 receptor-associated kinase 4): Irak4<em1(IMPC)Ccpcz>/Irak4<em1(IMPC)Ccpcz>
- Krt1 (keratin 1): Krt1<em1(IMPC)Ccpcz>/Krt1<em1(IMPC)Ccpcz>
- Lbx1 (ladybird homeobox 1): Lbx1<tm1Thbr>/Lbx1<tm1Thbr> PMID:12522123
- Leprotl1 (leptin receptor overlapping transcript-like 1): Leprotl1<tm1b(EUCOMM)Hmgu>/Leprotl1<tm1b(EUCOMM)Hmgu>
- Lsm1 (LSM1 homolog, mRNA degradation associated): Lsm1<tm1b(EUCOMM)Hmgu>/Lsm1<+>
- Mdh1 (malate dehydrogenase 1, NAD (soluble)): Mdh1<em1(IMPC)Bay>/Mdh1<+>
- Memo1 (mediator of cell motility 1): Memo1<tm1b(EUCOMM)Wtsi>/Memo1<+>
- Mir1a-2 (microRNA 1a-2): Mir1a-2<tm1Dsr>/Mir1a-2<tm1Dsr> PMID:17397913
- Mpp3 (membrane protein, palmitoylated 3 (MAGUK p55 subfamily member 3)): Mpp3<tm1b(EUCOMM)Wtsi>/Mpp3<tm1b(EUCOMM)Wtsi>
- Mthfd2 (methylenetetrahydrofolate dehydrogenase (NAD+ dependent), methenyltetrahydrofolate cyclohydrolase): Mthfd2<tm1b(EUCOMM)Wtsi>/Mthfd2<+>
- Mybpc3 (myosin binding protein C, cardiac): Mybpc3<tm1Jse>/Mybpc3<tm1Jse> PMID:10545522; Mybpc3<tm1.1Jse>/Mybpc3<tm1.1Jse> PMID:10545522
- Myh6 (myosin, heavy polypeptide 6, cardiac muscle, alpha): Myh6<tm3.1Jse>/Myh6<+> PMID:20811150; Myh6<tm2Jse>/Myh6<+> PMID:24829265; Myh6<tm3.1Jse>/Myh6<+> PMID:24829265; 1 more
- Ndufa6 (NADH:ubiquinone oxidoreductase subunit A6): Ndufa6<em1(IMPC)Bay>/Ndufa6<+>
- Oxa1l (oxidase assembly 1-like): Oxa1l<em1(IMPC)Bay>/Oxa1l<+>
- Pdgfa (platelet derived growth factor, alpha): Pdgfa<tm1Cbet>/Pdgfa<tm1Cbet> PMID:8681381
- Pepd (peptidase D): Pepd<dal>/Pepd<dal> PMID:21472842
- Pnmt (phenylethanolamine-N-methyltransferase): Pnmt<tm1(cre)Xbao>/Pnmt<tm1(cre)Xbao> PMID:17698731
- Prdm15 (PR domain containing 15): Prdm15<tm1b(EUCOMM)Wtsi>/Prdm15<+>
- Prdm4 (PR domain containing 4): Prdm4<tm1b(EUCOMM)Hmgu>/Prdm4<tm1b(EUCOMM)Hmgu>
- Prpf8 (pre-mRNA processing factor 8): Prpf8<em1(IMPC)Bay>/Prpf8<+>
- Ptcd1 (pentatricopeptide repeat domain 1): Ptcd1<tm1(KOMP)Vlcg>/Ptcd1<+> PMID:28835921
- Ptpn11 (protein tyrosine phosphatase, non-receptor type 11): Ptpn11<tm4.2Bgn>/Ptpn11<+> PMID:21339643; Ptpn11<tm4.2Bgn>/Ptpn11<+> PMID:32584792
- Raf1 (Raf1 proto-oncogene, serine/threonine kinase): Raf1<tm1.1Bgn>/Raf1<+> PMID:21339642
- Rit1 (Ras-like without CAAX 1): Rit1<tm1.1Tumg>/Rit1<+> PMID:30898653
- Rnf41 (ring finger protein 41): Rnf41<em1(IMPC)Bay>/Rnf41<em1(IMPC)Bay>
- Rxfp3 (relaxin family peptide receptor 3): Rxfp3<em1(IMPC)Bay>/Rxfp3<em1(IMPC)Bay>
- Ryr2 (ryanodine receptor 2, cardiac): Ryr2<tm2.1Msnr>/Ryr2<tm2.1Msnr> PMID:23666671
- Scn5a (sodium channel, voltage-gated, type V, alpha): Scn5a<tm1.1Iba>/Scn5a<+> PMID:30144447
- Sgcg (sarcoglycan, gamma (dystrophin-associated glycoprotein)): Sgcg<tm1Mcn>/Sgcg<tm1Mcn> PMID:9732288
- Slc2a12 (solute carrier family 2 (facilitated glucose transporter), member 12): Slc2a12<em2(IMPC)Bay>/Slc2a12<em2(IMPC)Bay>
- Slc2a4 (solute carrier family 2 (facilitated glucose transporter), member 4): Slc2a4<tm1Mch>/Slc2a4<tm1Mch> PMID:10899071
- Smtn (smoothelin): Smtn<tm2Gve>/Smtn<tm2Gve> PMID:18678771
- Taco1 (translational activator of mitochondrially encoded cytochrome c oxidase I): Taco1<m1Anu>/Taco1<m1Anu> PMID:27319982
- Tmem138 (transmembrane protein 138): Tmem138<tm1b(EUCOMM)Wtsi>/Tmem138<tm1b(EUCOMM)Wtsi>
- Tnnc1 (troponin C, cardiac/slow skeletal): Tnnc1<tm1.1Jrpi>/Tnnc1<tm1.1Jrpi> PMID:26304555; Tnnc1<tm1.1Jrpi>/Tnnc1<+> PMID:26304555
- Tnni3 (troponin I, cardiac 3): Tnni3<tm1.1Jdp>/Tnni3<tm1.1Jdp> PMID:22086914
- Tonsl (tonsoku-like, DNA repair protein): Tonsl<em1(IMPC)Bay>/Tonsl<+>
- Trabd2b (TraB domain containing 2B): Trabd2b<em2(IMPC)Ccpcz>/Trabd2b<em2(IMPC)Ccpcz>
- Trip11 (thyroid hormone receptor interactor 11): Trip11<Gt(AJ0490)Wtsi>/Trip11<Gt(AJ0490)Wtsi> PMID:19112494
- Ttn (titin): Ttn<tm2.1Hgra>/Ttn<tm2.1Hgra> PMID:25246556
- Ucp1 (uncoupling protein 1 (mitochondrial, proton carrier)): Ucp1<tm1b(EUCOMM)Hmgu>/Ucp1<tm1b(EUCOMM)Hmgu>
- Wdr27 (WD repeat domain 27): Wdr27<em1(IMPC)Ccpcz>/Wdr27<em1(IMPC)Ccpcz>
- Xlch: Xlch/? PMID:18424640
- Yipf5 (Yip1 domain family, member 5): Yipf5<tm1b(EUCOMM)Hmgu>/Yipf5<+>
- Zfp235 (zinc finger protein 235): Zfp235<tm1b(KOMP)Wtsi>/Zfp235<tm1b(KOMP)Wtsi>

Further genes annotated to more specific terms (12):
Adm, Atp2a2, Cav1, Cmtm3, Des, Fkbp1b, Idua, Igf2r, Lamp2, Ltbp4, Mir503hg, Mmp9

Phenotype: thick ventricular wall
increased depth of the cardiac wall of the heart ventricles
Identifier: MP:0002953
Parent terms: is a abnormal heart ventricle wall thickness
Child terms with annotated genes: increased heart left ventricle wall thickness (13); increased heart right ventricle wall thickness (1)
